Organism: Mus musculus
Source: miEAA, miRTarBase mature

microRNAs (5):
- mmu-miR-343
- mmu-miR-1199-5p
- mmu-miR-1298-5p
- mmu-miR-205-5p
- mmu-miR-712-5p

microRNA set: Ptprn2
